Gene list: captopril BOSS
Species: Homo sapiens
Database: Enrichr library DSigDB
Set type: genes related to a drug: targets, kinase assay hits, perturbation signatures and literature links
Resource: http://tanlab.ucdenver.edu/DSigDB/DSigDBv1.0/

Genes (31):
- ACE (angiotensin I converting enzyme)
- ACE2 (angiotensin converting enzyme 2)
- AGT (angiotensinogen)
- AGTR1 (angiotensin II receptor type 1)
- AKR1B1 (aldo-keto reductase family 1 member B)
- ALB (albumin)
- ANG (angiogenin)
- AURKB (aurora kinase B)
- BCL2 (BCL2 apoptosis regulator)
- BEST1 (bestrophin 1)
- DECR1 (2,4-dienoyl-CoA reductase 1)
- DIANPH
- DRD2 (dopamine receptor D2)
- EDN1 (endothelin 1)
- EHMT2 (euchromatic histone lysine methyltransferase 2)
- IL10 (interleukin 10)
- IL6 (interleukin 6)
- INS (insulin)
- KNG1 (kininogen 1)
- LDHA (lactate dehydrogenase A)
- LNPEP (leucyl and cystinyl aminopeptidase)
- MMP12 (matrix metallopeptidase 12)
- MMP2 (matrix metallopeptidase 2)
- MMP9 (matrix metallopeptidase 9)
- MXD3 (MAX dimerization protein 3)
- NR3C2 (nuclear receptor subfamily 3 group C member 2)
- PPARG (peroxisome proliferator activated receptor gamma)
- PSIP1 (PC4 and SRSF1 interacting protein 1)
- SLC7A1 (solute carrier family 7 member 1)
- TNF (tumor necrosis factor)
- VEGFA (vascular endothelial growth factor A)
